Organism: Rattus norvegicus
Source: Gene Ontology annotations
Aspect: biological process
Evidence codes: IBA biological aspect of ancestor; ISO sequence orthology

Genes annotated directly (2):
- Fcf1 (Fcf1 rRNA-processing protein): acts upstream of or within, ISO | involved in, IBA
- Rcl1 (RNA terminal phosphate cyclase-like 1): acts upstream of or within, ISO

Genes annotated directly: involved in, IBA (9):
- Abt1 (activator of basal transcription 1)
- Kri1 (KRI1 homolog)
- LOC100359505 (40S ribosomal protein S21-like)
- Nop9 (NOP9 nucleolar protein)
- Pop1 (POP1 ribonuclease P/MRP subunit)
- Rpp40 (ribonuclease P/MRP subunit p40)
- Rps21 (ribosomal protein S21)
- Rrp9 (ribosomal RNA processing 9, U3 small nucleolar RNA binding protein)
- Rrs1 (regulator of ribosome synthesis 1)

GO term: endonucleolytic cleavage in ITS1 to separate SSU-rRNA from 5.8S rRNA and LSU-rRNA from tricistronic rRNA transcript (SSU-rRNA, 5.8S rRNA, LSU-rRNA)
Endonucleolytic cleavage between the SSU-rRNA and the 5.8S rRNA of an rRNA molecule originally produced as a tricistronic rRNA transcript that contained the Small SubUnit (SSU) rRNA, the 5.8S rRNA, and the Large SubUnit (LSU) rRNA, in that order, from 5' to 3' along the primary transcript.
Identifier: GO:0000447
Parent terms: is a endonucleolytic cleavage of tricistronic rRNA transcript (SSU-rRNA, 5.8S rRNA, LSU-rRNA); part of maturation of SSU-rRNA from tricistronic rRNA transcript (SSU-rRNA, 5.8S rRNA, LSU-rRNA); part of maturation of 5.8S rRNA from tricistronic rRNA transcript (SSU-rRNA, 5.8S rRNA, LSU-rRNA)
